Organism: Homo sapiens
Source: PathWhiz, Enrichment Map gene sets

Genes (3):
- CTIMC
- MDH1 (malate dehydrogenase 1)
- NAD-ME1

Pathway: Gluconeogenesis from L-Malic Acid
Identifier: PW002518
